Disease: Lacrimal Puncta, Absence of
Species: Homo sapiens
Database: DisGeNET, all sources
UMLS: C1867060
Class: Disease or Syndrome

Score 0.3 or more (1):
- IGSF3 (immunoglobulin superfamily member 3)

Score 0.1 to 0.3 (5):
- FGF10 (fibroblast growth factor 10)
- FGFR3 (fibroblast growth factor receptor 3)
- FGFR2 (fibroblast growth factor receptor 2)
- TP63 (tumor protein p63)
- UBR1 (ubiquitin protein ligase E3 component n-recognin 1)
